Microtubule ends (subcellular location)
Homo sapiens, Human Protein Atlas

Genes (7):
RNF4, CAMSAP2, TRIM46, RPP30, CLIP1, KIF18B, CEP170B
